# Narcolepsy

Organism: Homo sapiens
Source: DisGeNET, curated associations
Class: Disease or Syndrome

Associated genes (17):
- HLA-DQB1 (major histocompatibility complex, class II, DQ beta 1): score 0.80; CTD, GENOMICS_ENGLAND, ORPHANET; 4 papers
- HCRT (hypocretin neuropeptide precursor): score 0.70; ORPHANET; 2 papers
- HLA-DRB1 (major histocompatibility complex, class II, DR beta 1): score 0.70; CTD, ORPHANET; 3 papers
- MOG (myelin oligodendrocyte glycoprotein): score 0.63; CTD, ORPHANET; 1 papers
- HCRTR2 (hypocretin receptor 2): score 0.60; CTD; 1 papers
- P2RY11 (purinergic receptor P2Y11): score 0.58; CTD, ORPHANET; 2 papers
- CTSH (cathepsin H): score 0.43; ORPHANET; 1 papers
- ZNF365 (zinc finger protein 365): score 0.40; ORPHANET; 1 papers
- CPT1B (carnitine palmitoyltransferase 1B): score 0.36; CTD; 1 papers
- CHKB (choline kinase beta): score 0.34; CTD; 1 papers
- TRA (T cell receptor alpha locus): score 0.33; CTD; 1 papers
- TNFSF4 (TNF superfamily member 4): score 0.32; ORPHANET; 1 papers
- EIF3G (eukaryotic translation initiation factor 3 subunit G): score 0.32; GENOMICS_ENGLAND; 1 papers
- PENK (proenkephalin): score 0.30; CTD; 1 papers
- TAC1 (tachykinin precursor 1): score 0.30; CTD; 1 papers
- TRH (thyrotropin releasing hormone): score 0.30; CTD; 1 papers
- SOCS2 (suppressor of cytokine signaling 2): score 0.30; CTD; 1 papers

UMLS: C0027404
